# lactose synthase activity

Organism: Homo sapiens
Source: miEAA, miRPathDB GO Molecular function mature

microRNAs (3):
hsa-miR-3173-3p, hsa-miR-583, hsa-miR-6891-5p
